Compound: CYCLIC GMP
Species: Homo sapiens
Database: DGIdb

Targets (5):
- CNGA1 (cyclic nucleotide gated channel subunit alpha 1): activator; GuideToPharmacology
- CNGA3 (cyclic nucleotide gated channel subunit alpha 3): activator; GuideToPharmacology
- PDE2A (phosphodiesterase 2A): activator; GuideToPharmacology
- PDE3A (phosphodiesterase 3A): inhibitor; GuideToPharmacology
- PDE3B (phosphodiesterase 3B): inhibitor; GuideToPharmacology
